GO term: carbohydrate catabolic process
Species: Rattus norvegicus
Database: Gene Ontology annotations
Description: The chemical reactions and pathways resulting in the breakdown of carbohydrates, any of a group of organic compounds based of the general formula Cx(H2O)y.
Identifier: GO:0016052
Synonyms: carbohydrate breakdown; carbohydrate catabolism; carbohydrate degradation; catabolic carbohydrate metabolic process; catabolic carbohydrate metabolism
Parent terms: is a carbohydrate metabolic process; is a catabolic process
Child terms with annotated genes: polysaccharide catabolic process (25); glycolytic process (67); oligosaccharide catabolic process (14); alditol catabolic process (6); monosaccharide catabolic process (43)
Aspect: biological process
Evidence codes: IEA electronic annotation; ISO sequence orthology; ISS sequence or structural similarity; TAS traceable author statement

Genes annotated directly (3):
- Ctbs (chitobiase): involved in, IEA; ISO
- Khk (ketohexokinase): involved in, TAS PMID:9799106; IEA
- Naga (alpha-N-acetylgalactosaminidase): involved in, ISS; IEA; ISO

Genes annotated directly: involved in, IEA (4):
- Gba3 (glucosylceramidase beta 3)
- Hk1 (hexokinase 1)
- Hk2 (hexokinase 2)
- Hkdc1 (hexokinase domain containing 1)

Genes annotated directly: involved in, ISS (4):
Amy2a3, LOC120100610, LOC103689940, LOC120100609

Further genes annotated to more specific terms (121):
Neu1 Mttp Tkfc Phkg2 Rb1cc1 Galm Nudt5 Pygl Mgam Adpgk LOC120096209 Hspa12a Gykl1 Phkg1 Treh G6pc1 Wipi2 LOC108352348 Lrp5 Neu4 LOC134480667 Galt Aldob ENSRNOG00000063421 Sord
Galk1 Pfkl Pgm1 Enpp1 Tpi1l1 LOC134481589 Tpi1l2 Neu3 Gk Glb1 Pgk1 Glb1l3 Foxk1 Gapdhl3 Tpi1 Rbks Pgam2 Pygm Wdr45 Hsd17b14 Pgk2 Foxk2 LOC246267 Ucp2 Agl
Gapdhs Eno4 Gk2 Bad Pfkfb1 Lct Pkml1 Man2c1 Atg3 ENSRNOG00000066746 AABR07071101.1 Gapdhl2 Pfkfb2 Mir100hgl Eno2 Fabp1 Pgam1 Aldoc Wipi1 LOC120101714 Glyctk Mgat1 Gabarapl1 Gm2a LOC134483923
Gpd2 Aldh1a1 Fkrp Glb1l Aldoa LOC134480898 Gapdh Man2b2 Bcl2l13 Gck Aldoart2 Hk3 Lipa AABR07028748.1 Pfkm Adcy10 Stbd1 AC110981.1 Atg12 Pgk1l1 Pgm2 Pfkp Pygb Pkm Mpi
Phka1 Eno1 Adrb1 Bpgm Atg2b Gale Col6a1 Eno3 Si Hexb Gapdhl10 Neu2 Pfkfb4 Phkb Pklr Pfkfb3 Gaa Dhdh Atg2a Gpi Mfsd8
